PMC7566571-supp 075176.120 Supplemental Tables.xlsx-Supplemental Table S4-Down With -3P 1 And -3P 2 In HAC Vs Con 161
Homo sapiens, Enrichr library Rummagene signatures

Study: PMC7566571
Set type: gene sets mined from supplementary tables of open-access papers
Resource: https://rummagene.com/

Labelled down (144):
H2AC4, PAK2, ZFP36L1, TPST2, TRIM69, ENO2, TXNRD1, H1-10, HINT3, HERC6, IFI44, PTGER4, SPRED1, PHF11, APH1B, H1-2, CCL8, HMOX1, NMB, TRIM25, MT3, EIF2AK2, KANSL1, PARP14, PLK2,
PIM1, MT1X, ANKRD12, G0S2, H2AC19, XAF1, GDF15, PTGER2, STAT2, HELZ2, PAG1, ATP6V1D, AKAP11, TLE4, UBE2L6, OAS1, TMEM245, H2AC20, DIP2B, KLHL24, ADAR, H2BC5, NOL3, RGS2, RND3,
CASP1, SP100, NOS2, ZMAT3, STMN3, SLC2A1, RSAD2, CLIP1, IRAK2, PTBP3, PCNX4, WTAP, EPSTI1, H2BC13, ZDHHC17, PHLDA1, GID8, HECA, SCG2, CPEB2, H2AC8, IFITM1, TNFSF13B, MBP, AGRN,
TULP4, GPR19, STX12, CHKB, OAS3, NFIL3, RAB21, CAMSAP2, HFE, IFIT3, IRAK3, MFSD1, DEPP1, PARP9, PARP10, PDE4B, CDS2, FRMD6, IFITM3, BMPR2, H2AC18, RIOK3, FBXO33, TAP1, VCPIP1,
TIPARP, NKIRAS2, TRIM38, NFKBIZ, PARP12, LHFPL2, STC1, PEX19, STAT1, IL18BP, PLPP3, PLEKHA4, BIRC3, IFI35, FBXO32, MFSD12, UNC93B1, CDKN1A, BST2, EVI2A, TXNIP, CCL20, ATP6V1A, OSGIN1, OAS2,
CBL, TYMP, ARRDC2, PLEKHF1, TRIM21, CYTH1, IRF7, PGM2L1, CBLB, GCNT3, DUSP5, MT2A, IFI44L, FNIP2, RNF213, NCOA7, LY6E, RAB8B, IFIH1
